Organism: Homo sapiens
Source: DoRothEA, low-confidence levels D and E
Confidence scale: A (highest, curated) to E (lowest, predicted from motifs or co-expression)

Confidence D, positive mode of regulation (10):
BDKRB1 CGA GH1 GH2 GHR INSM1 PRL REN TSHB VDR

Transcription factor: POU1F1 (POU class 1 homeobox 1)
